Organism: Mus musculus
Source: miEAA, GO Annotations indirect mature

microRNAs (4):
- mmu-miR-362-5p
- mmu-miR-7b-5p
- mmu-miR-425-5p
- mmu-miR-541-5p

microRNA set: calcium sensitive guanylate cyclase activator activity (GO:0008048)
